tooth agenesis, selective, 7
Homo sapiens, GenCC gene-disease validity submissions

Identifier: MONDO:0014749

Genes (1):
- LRP6 (LDL receptor related protein 6): strong (autosomal dominant, Labcorp Genetics (formerly Invitae)) PMID:26387593; limited (autosomal dominant, G2P) PMID:26963285 PMID:38385987; strong (autosomal dominant, PanelApp Australia) PMID:26387593
